# regulation of behavior

Organism: Homo sapiens
Source: Harmonizome dataset GO Biological Process Annotations 2023
Set type: biological process
Association: gene-biological process associations from curated gene annotations
Measurement: association by literature curation

Any process that modulates the frequency, rate or extent of behavior, the internally coordinated responses (actions or inactions) of whole living organisms (individuals or groups) to internal or external stimuli. (Gene Ontology, GO_0050795)

Genes (20):
AHI1 AGRP GPR171 NR1D1 QRFP HTR2B LEPR CCL3 APOE ZFHX3 MTOR GNB3 AIM2 STRA6 EIF2AK4 STAT3 CNTNAP4 MBD5 HOXA1 RELN

Link: http://amigo.geneontology.org/amigo/term/GO_0050795
